Pyrus communis: curated Gene Ontology annotations
Source: UniProt-GOA
Evidence codes: IDA direct assay; ISS sequence or structural similarity

1-aminocyclopropane-1-carboxylate synthase activity (molecular function, GO:0016847)
- ACS1b (1-aminocyclopropane-1-carboxylate synthase): enables, ISS

UDP-glucosyltransferase activity (molecular function, GO:0035251)
- UGT88F2 (Phloretin 2'-O-glucosyltransferase): enables, IDA
- UGT71K2 (UDP-glycosyltransferase 71K2): enables, IDA
- UGT71A16 (UDP-glycosyltransferase 71A16): enables, IDA

phenylcoumaran benzylic ether reductase activity (molecular function, GO:0032442)
- PYRC5 (Phenylcoumaran benzylic ether reductase Pyrc5): enables, IDA PMID:11606193

lignan biosynthetic process (biological process, GO:0009807)
- PYRC5: involved in, IDA PMID:11606193
